Organism: Homo sapiens
Source: miEAA, NPInter mature

microRNAs (16):
hsa-miR-146a-3p, hsa-miR-146b-3p, hsa-miR-153-3p, hsa-miR-21-3p, hsa-miR-24-1-5p, hsa-miR-24-2-5p, hsa-miR-3119, hsa-miR-448, hsa-miR-455-3p, hsa-miR-466, hsa-miR-494-3p, hsa-miR-498-5p, hsa-miR-517b-3p, hsa-miR-576-3p, hsa-miR-580-3p, hsa-miR-589-3p

microRNA set: RRAGA
